SPI1 23127762 CHIPSEQ K562 HUMAN
Homo sapiens, ChEA3, literature ChIP-seq library

Content: genes bound by the factor in one published ChIP-seq study

Putative targets (1289):
ABCA8, ABCC1, ABCC4, ABCG1, ABRAXAS2, ABT1, ACAA1, ACKR2, ACOXL, ACRBP, ACSBG2, ACSM2A, ACTN2, ACTN4, ACTR1A, ACTR2, ACTR3, ACYP2, ADAMTS14, ADAMTS3, ADAMTS6, ADAMTSL4, ADAP1, ADAP2, ADGRB3,
ADGRD1, ADGRD2, ADGRE5, ADGRL1, ADK, ADORA3, AFF1, AFF3, AFG2B, AGBL2, AGFG2, AGO1, AGPAT1, AGPAT4, AGTRAP, AHI1, AIF1, AIFM1, AIG1, AKAP9, ALDH2, ALDOA, ALG1, ALG1L2, ALK,
ALKBH8, ALOX5, AMBRA1, AMN1, AMPD3, AMPH, ANK1, ANK3, ANKRD13A, ANKRD17, ANKRD28, ANKRD55, ANKRD6, ANLN, ANO10, ANO4, ANO6, ANP32A, ANXA7, AP2A1, AP2M1, AP2S1, AP3B1, AP4E1, APBA2,
APC2, APOBEC2, APOBR, APOC4, APOO, ARAP1, ARAP3, ARFRP1, ARHGAP10, ARHGAP22, ARHGAP24, ARHGAP25, ARHGAP26, ARHGAP27, ARHGAP42, ARHGAP6, ARHGEF12, ARHGEF2, ARHGEF40, ARHGEF6, ARID1A, ARIH1, ARMC5, ARNT, ARPC1B,
ARPC2, ARPC3, ARPC5, ARPP19, ARRB1, ARSB, ARSG, ART1, ART3, ASAP1, ASAP2, ASB13, ASH2L, ASIC2, ASL, ASRGL1, ASXL1, ATCAY, ATG16L2, ATG5, ATP2A3, ATP2B2, ATP6V0B, ATXN1, ATXN7L1,
AURKAIP1, BACH2, BAG6, BAHCC1, BANF1, BAX, BAZ2B, BBS10, BBS4, BCAR4, BCL2L1, BCL2L11, BCR, BFSP1, BICRA, BID, BLTP3A, BMAL1, BOLA2, BOLA2B, BPTF, BRCA2, BTBD1, BTG1, BTK,
CAB39, CABP1, CACNA1D, CACNB2, CAMK2B, CAMK2D, CAPZB, CARD9, CASP2, CASP8, CASP9, CAVIN2, CBLL1, CBX5, CCDC116, CCDC12, CCDC126, CCDC136, CCDC137, CCDC57, CCDC6, CCDC61, CCRL2, CCT5, CD2,
CD247, CD300A, CD33, CD4, CD53, CD58, CD99, CDC14A, CDC26, CDC42, CDCP1, CDH12, CDH15, CDH22, CDHR3, CDK11A, CDK11B, CDK19, CDK5RAP2, CDK5RAP3, CDKL3, CEACAM21, CELF2, CELSR2, CENPC,
CEP295, CEP89, CFAP251, CFL1, CFP, CHKA, CHMP1B, CHP1, CHRNA10, CHST2, CLASP1, CLCN4, CLEC2L, CLNK, CLTB, CMC1, CMIP, CMKLR1, CMTM4, CMTR2, CNKSR3, CNOT8, CNPY3, COL15A1, COL25A1,
COL4A2, COL6A5, COLEC12, COLGALT1, COLGALT2, COLQ, COMT, CORO1A, CORO7, COX6A1, CPLX2, CR1, CRACR2A, CRADD, CRCP, CREB3L1, CREB3L2, CRKL, CRTC1, CSF1R, CSMD2, CSNK1A1, CSNK2A1, CTCFL, CTIF,
CTNNA2, CTNNBL1, CTR9, CTSE, CTSS, CTTNBP2, CUEDC1, CUX1, CWC22, CYFIP2, CYTH4, CYTOR, DAB1, DAPK1, DAZAP2, DCAF13, DCHS1, DCHS2, DCUN1D1, DCUN1D4, DDAH2, DECR1, DELE1, DENND1A, DET1,
DGAT2, DGCR2, DGCR6L, DGKG, DGKZ, DGUOK, DHDDS, DHFR, DHRS4, DHRS9, DHX8, DIP2A, DIP2C, DIRC3, DLGAP1, DNAH3, DNALI1, DNASE1L1, DNASE2, DNMBP, DNTTIP1, DOCK11, DOCK2, DOCK8, DOCK9,
DOK3, DOP1B, DOT1L, DPF3, DPP6, DPY19L1, DPYS, DPYSL2, DRAM1, DSC2, DSTYK, DTX2, DUSP5, DYNLL1, DYNLRB2, DYNLT2, E2F3, E2F4, ECHDC1, EDEM3, EFCAB14, EFHC2, EFHD2, EFNB2, EFTUD2,
EHD1, EHD4, EHMT1, EIF3H, EIF3M, EIPR1, ELF1, ELK3, ELMO1, ELOVL1, ELOVL6, ELOVL7, ELP2, EMILIN2, EML6, EMP3, ENG, ENPP7, ENTPD3, ENTPD7, ENTR1, ENTREP3, EPB41L1, EPN2, EPS8L2,
EPS8L3, ERAP2, ERF, ESAM, ESPN, ESPNP, ETAA1, EVL, EXOC7, EXOG, EXOSC9, F8, FABP6, FAM107B, FAM114A2, FAM120A, FAM120AOS, FAM120B, FAM131B, FAM13A, FAM157A, FAM157B, FAM167A, FAM171A1, FAM20B,
FAM50B, FAM90A1, FARS2, FBLN1, FBXL13, FBXL22, FBXO21, FBXO27, FBXO34, FBXO38, FBXW10, FBXW10B, FBXW8, FCGR1A, FCGR1BP, FCGR1CP, FCGR2C, FCN3, FER, FER1L5, FER1L6, FERMT3, FGD2, FGD5, FGD6,
FGGY, FIBCD1, FIG4, FILIP1L, FKBP15, FKBP1A, FKBP9, FKBP9P1, FLNC, FLOT1, FLT4, FNTA, FNTB, FOXJ2, FOXO3, FOXR1, FRAS1, FRG1, FRG1BP, FRMD8, FRMPD1, FSD2, FSIP1, FTL, GAB1,
GAB3, GABRR2, GALE, GALNT18, GALNT2, GALNT6, GALNT7, GALNT8, GARRE1, GATAD2A, GBGT1, GCC2, GDE1, GFOD1, GGT5, GKAP1, GLB1, GLIPR1, GLS, GMIP, GNAI2, GNAI3, GNAL, GNG7, GOLGA2,
GOLGA3, GP6, GPANK1, GPN2, GPR68, GPRC5A, GRAMD2A, GRAP2, GRB2, GRIA3, GRIN2A, GRIN2D, GRK3, GTF2H1, GTF2IRD1, H2BC18, HAPLN4, HCST, HDAC4, HDAC5, HDAC7, HDDC2, HEATR6, HECTD1, HECW2,
HEXB, HHIPL1, HIC2, HIGD2B, HIP1, HIPK2, HIRA, HIVEP3, HMCN1, HNRNPF, HNRNPUL1, HPS5, HRH1, HSPG2, HTRA1, HYDIN, ICA1, ICAM1, ID3, IDE, IDH2, IER5L, IFT140, IGDCC3, IGF1R,
IGF2R, IGFBP4, IK, IKZF1, IKZF4, IL10, IMMP2L, ING2, INPP4A, INPP5B, INSRR, INTS4, IPCEF1, IPO11, IPO9, IQGAP1, IQGAP2, IQSEC1, IRAG1, IRF1, IRF2, IRF5, IRF7, ISG20L2, ITCH,
ITFG1, ITLN2, ITPR2, ITSN2, JAK1, JARID2, JMJD1C, KALRN, KAT8, KCMF1, KCNC1, KCNIP1, KCNK12, KCNN1, KCNQ1, KCTD5, KDM4C, KDM6B, KEL, KIAA0040, KIAA0513, KIAA1549, KIF18B, KIF20A, KIF26B,
KIF5B, KIFC3, KLF16, KLF7, KLF9, KLHL26, KLHL28, KLHL3, KPNA6, KRT18, KRT9, KSR1, L3MBTL3, LAMB3, LAMTOR2, LANCL2, LAPTM4A, LAPTM5, LARS2, LCP1, LCP2, LDB1, LDHD, LDLRAP1, LGALS9,
LGR5, LIMD1, LIMS1, LIN7B, LINC-PINT, LINC01512, LINC01816, LINGO3, LINS1, LIPC, LLGL2, LMBR1, LMLN, LMOD1, LPCAT2, LPIN1, LRCH4, LRP10, LRP11, LRP6, LRRC8C, LSAMP, LSM2, LSM5, LSP1,
LUZP1, LUZP6, LY86, LYN, LYRM1, LYSMD2, LYVE1, MACF1, MAFG, MAGEA10, MAML1, MAN1A1, MAN1C1, MAN2C1, MANBA, MANBAL, MAP2K5, MAP3K5, MAP3K8, MAP7D1, MAPRE2, MAX, MBNL1, MBOAT7, MCCC1,
MCF2L2, MCL1, MCM7, MCUB, MECR, MED15, MEIS1, MEIS2, MERTK, MET, METTL8, MFN2, MGA, MGST2, MKLN1, MOB1B, MOB3A, MORC3, MPRIP, MPV17, MRPS18B, MRTFA, MRTFB, MS4A15, MS4A3,
MTF1, MTMR2, MTOR, MTPN, MUC12, MVB12B, MX2, MYB, MYD88, MYH9, MYLK4, MYO18A, MYO1B, MYO7B, MYO9B, MYOM1, NAAA, NADK, NAIF1, NARS2, NAT1, NAV2, NBPF20, NBR1, NBR2,
NCAM2, NCAPG2, NCEH1, NCF1, NCF1B, NCF4, NCKAP1, NCKAP1L, NCLN, NDOR1, NDRG1, NDUFB9, NEAT1, NEK8, NET1, NFAM1, NFE2L2, NFIC, NFKB1, NFKBIE, NFYC, NIBAN1, NIPAL3, NKTR, NMT1,
NOD2, NOS1, NOS3, NOTCH1, NOTCH2, NOTCH2NLA, NPAS3, NR1H3, NR6A1, NRBF2, NRCAM, NRL, NRP2, NSL1, NSMAF, NTRK1, NUDT22, NUDT3, NUMB, NUP155, NUP210, NUP214, NUP35, OAF, OAZ1,
OAZ2, OBI1, OCIAD2, ODAD4, OFD1, OLFML2B, OPTN, OR2AE1, ORAI3, OSBPL11, OSBPL3, OSBPL9, OSTF1, OTULIN, OVCH1, P2RY6, P4HA3, PACC1, PAFAH1B1, PALD1, PARG, PARP10, PARVB, PATZ1, PAX7,
PAX8, PBK, PCBD2, PCF11, PCK2, PCMT1, PCNP, PDCD6, PDE2A, PDE4DIP, PDE7A, PDIA3, PDLIM4, PDLIM7, PDPK1, PDXK, PEX14, PEX6, PFDN5, PGGT1B, PHACTR1, PHACTR3, PHC2, PHC3, PHF19,
PHF20, PHLDB1, PHTF2, PI4KAP2, PIBF1, PIGR, PIK3CB, PIK3CD, PILRB, PITPNA, PKHD1L1, PKIB, PKIG, PKN1, PKNOX2, PLA2G15, PLA2G2C, PLAC1, PLBD1, PLCG1, PLCL1, PLEKHA2, PLEKHA7, PLEKHH1, PLEKHM2,
PLEKHO2, PLOD1, PLPP3, PLXNA2, PLXND1, PMF1, PMFBP1, PML, PMPCA, PMS2P1, PMS2P11, PMS2P2, PMS2P5, PNKD, PNPLA7, PODXL2, POLB, POLD1, POLD4, POLH, POLR2J, POLR2J2, POLR2J3, POLR2J4, POLR3B,
POM121L10P, POM121L1P, POM121L8P, POM121L9P, POMT1, POR, POTEE, POU2F1, PPARD, PPCDC, PPFIA3, PPFIBP2, PPIL2, PPM1F, PPM1J, PPP1R14C, PPP1R18, PPP1R7, PPRC1, PPTC7, PRAG1, PRAME, PRCP, PRDM4, PREX1,
PRIM2, PRKAG2, PRKAR2B, PRKCH, PRKCQ, PRKN, PRMT3, PRODH2, PROS1, PRPF4, PSD3, PSEN1, PSMA2, PSMB3, PTAFR, PTK2B, PTPN1, PTPN12, PTPN18, PTPN22, PTPN23, PTPRJ, PTPRN2, QRICH2, RAB11FIP4,
RAB18, RAB1B, RAB20, RAB31, RAB3GAP2, RAB3IL1, RAB5A, RAB5C, RAB6A, RAB6C, RAB7A, RABGAP1, RABGEF1, RAC2, RAD51, RAI14, RALB, RANBP1, RANBP9, RAP1GAP, RAP1GAP2, RASGRF2, RASGRP4, RASSF5, RBM20,
RBM34, RBM47, RBM4B, RCAN1, RCC2, RCN3, RCOR1, RDH11, RDH12, RELN, REM2, RERE, RFC5, RFFL, RGL2, RGS10, RGS19, RHD, RHEB, RHOBTB1, RHOC, RHOG, RHOQ, RIMBP3B, RIMBP3C,
RINT1, RNASEK, RNF111, RNF145, RNF20, RNF216, RNF216P1, RNU5E-1, RP2, RPL17, RPL23, RPL27A, RPL28, RPL36A, RPL37, RPL41, RPRD2, RPS11, RPS15, RPS18, RPS19, RPS24, RPS25, RPS3, RPS6KA1,
RPS6KC1, RRP12, RSBN1, RSBN1L, RSL1D1, RTN4, RTN4RL2, RTTN, RUMY1, RUMY2, RUMY4, RUNDC1, RUNX1, RXRA, RXRB, RYR2, S100A11, S100Z, SACK1D, SAMSN1, SCARA5, SCARNA2, SCG3, SCGN, SCIN,
SCNN1A, SCPEP1, SCRT2, SCUBE1, SDHAP1, SDHAP2, SDHD, SDK1, SECISBP2L, SEL1L2, SELENBP1, SELPLG, SEMA4B, SERHL2, SFMBT1, SFTPD, SFXN5, SGK3, SGMS1, SGPL1, SH3BP5, SHB, SHCBP1, SIAE, SIGLEC9,
SIPA1L3, SKAP1, SKI, SLC1A5, SLC22A23, SLC25A13, SLC25A29, SLC25A32, SLC25A35, SLC25A45, SLC29A1, SLC2A1, SLC30A6, SLC35C1, SLC39A7, SLC3A2, SLC41A2, SLC43A2, SLC44A5, SLC66A1, SLC67A1, SLC67A1-AS, SLC68A1, SLC6A6, SLC7A14,
SLC7A7, SLC9A2, SLCO2B1, SLCO5A1, SLIT1, SLX1A, SLX1B, SLX4, SMAD2, SMAD3, SMAD6, SMAGP, SMG6, SMPD3, SND1, SNRPD2, SNX10, SNX22, SNX25, SNX29, SNX30, SORBS1, SORCS1, SOX6, SP110,
SPAG17, SPARC, SPEN, SPIDR, SPINT1, SPOP, SPRED2, SPSB1, SPTBN2, SRBD1, SRC, SRCIN1, SRFBP1, SRGAP2, SRPK2, SRRT, SSC4D, SSH2, SSH3, ST3GAL3, ST6GAL1, ST8SIA1, ST8SIA5, STAG3L1, STAG3L2,
STAG3L3, STAT3, STAU2, STK11IP, STK4, STK40, STRN4, STX7, STXBP5, STYXL1, SULF2, SUPT3H, SUPT4H1, SUSD1, SUV39H1, SWAP70, SYN3, SYT2, SYTL3, TACC1, TACC2, TADA2A, TADA3, TAF7, TALDO1,
TAOK3, TAPT1-AS1, TATDN1, TATDN3, TBC1D22A, TBL1X, TCAF2, TCEA3, TCF12, TCF7L2, TCIRG1, TCN1, TEAD3, TECPR1, TENT2, TESPA1, TEX11, TEX28, TFB2M, TFG, TGFBRAP1, TGM2, TGM3, TIGD3, TIMM23,
TIMM8B, TIMP2, TIMP3, TLK1, TM2D1, TM9SF4, TMBIM1, TMBIM6, TMC2, TMC5, TMCO1, TMEM131L, TMEM140, TMEM164, TMEM182, TMEM191A, TMEM217, TMEM45B, TMEM53, TMOD2, TMPPE, TMX1, TNFRSF1B, TNFRSF21, TNIK,
TNNI3, TNNT1, TNRC6B, TOGARAM1, TOGARAM2, TOMM40L, TOP1, TOR1AIP1, TOR1B, TOX2, TPD52L1, TPM3, TPTE2, TRANK1, TRAPPC4, TRAPPC9, TRERF1, TRIM26, TRIM33, TRIM34, TRIM6-TRIM34, TRIM8, TRIP10, TRMT2A, TRPM1,
TRPM3, TRPT1, TSHZ2, TTC28, TTC32, TTC39A, TTC7B, TTLL11, TTLL6, TUBGCP2, TUBGCP3, TUSC3, TXNRD1, TYW1, UBA6-DT, UBAP2L, UBE2E1, UBE2S, UBLCP1, UBR5, UBXN1, UBXN11, UFL1, UGGT1, UHRF2,
UNC45B, UNC5B, UNC93B1, USP10, USP24, USP34, VAMP5, VAPA, VASP, VAT1L, VAV1, VDR, VMA22, VMP1, VNN2, VPS13D, VPS25, VPS52, VPS54, VPS8, VRK3, VTA1, VTN, WASH2P, WASH3P,
WASH5P, WASHC2A, WBP2, WDFY4, WDR43, WDR70, WIPI1, WNT3A, WWOX, XPNPEP2, XPO7, YDJC, YIF1B, YPEL3, YRDC, YWHAG, YWHAZ, ZBTB17, ZC3H18, ZC3HAV1, ZCCHC14, ZDHHC14, ZDHHC3, ZDHHC6, ZFAND2A,
ZFAND6, ZFPM1, ZFPM2, ZGPAT, ZHX2, ZMAT4, ZMIZ1, ZNF175, ZNF182, ZNF219, ZNF225, ZNF232, ZNF235, ZNF321P, ZNF322, ZNF33B, ZNF366, ZNF385A, ZNF396, ZNF445, ZNF484, ZNF485, ZNF507, ZNF512, ZNF521,
ZNF608, ZNF609, ZNF626, ZNF646, ZNF655, ZNF675, ZNF710, ZNF766, ZNF788P, ZNF789, ZNF876P, ZNF93, ZP3, ZSWIM6
